lacrimal gland
Mus musculus, Enrichr library Mouse Gene Atlas

Set type: genes expressed above or below average in a tissue or tissue sample
Resource: http://biogps.org/downloads/

Genes (748):
Nrxn3, Edil3, Ehf, Nphp3, Pcdhb6, Zfp369, Rbm47, Or4e5, 4933433G19Rik, BC003331, Ccdc127, Smim14, 4930551I15Rik, Cnpy2, Ccl28, Ssr1, B4galt1, Lrriq3, Col7a1, 2410049M19Rik, B020011L13Rik, Mtf1, Rasef, Lpo, Lyst,
1700025K04Rik, Selenos, Ppox, Ccny, Ift20, Harbi1, Dcaf4, Dnase1, Nudt22, Pycr1, 4931428A05Rik, Itgb2l, Deaf1, Grhl2, LOC100046658, Serinc4, Dbndd2, Igh-VJ558, Or8a1b, Mfap3l, Prl7a1, Obp1a, Rhou, Osbp, Eif3m,
Pxylp1, Bckdk, 9430018C23Rik, Mfsd6, Tfcp2l1, C80283, Gphr, Brd1, Hba-a1, Ndst1, Ibtk, Pdcd4, Pomgnt1, Fam174b, Lrrc28, Trabd, Slc35b2, Cyb5rl, Cdk5rap3, 4631422I05Rik, Pex11g, Ccdc17, Mlph, Kcnk13, D930048N14Rik,
AY036118, 5830438M01Rik, Cox16, Cd82, Galm, Pwwp2b, Msantd5f6, Luc7l, BC017643, Pak1, LOC100045066, Tpcn1, 6330409D20Rik, Gm12888, AU022526, Josd1, Tmem39a, Atp13a4, Nfib, Pggt1b, Ide, 4732416N19Rik, 4933431E20Rik, Zbtb16, Osbpl2,
Anapc7, Erc1, Mia3, Hyls1, LOC545681, 9430099H24Rik, Bhlha15, Serp1, Mon2, Galr1, Gm14743, Kcnma1, Eif2s2, Yipf2, 4930533B18Rik, 4833422M21Rik, Abcb6, Amy1, D7Ertd523e, D10Ertd494e, Alx4, 4933431C10Rik, 4921511I17Rik, Zfp846, Man2a2,
Acad10, 4930444K16Rik, Asb6, Kif16b, 9430038I01Rik, 4933405D12Rik, Ca6, Krtap9-22, Spcs2, Asah2, Rassf10, Sdc2, Arfip2, Mettl13, Mettl1, 4930553P13Rik, Mup4, 4932430A15Rik, Prb1b, Or5g26, Hkdc1, 4933435C09Rik, Edrf1, Gm14168, 8030423J24Rik,
Sil1, Txndc11, Casz1, D14Ertd24e, Cdh10, 9230112J17Rik, Ube2j1, Arid2, Tmem117, Lman1, Hivep3, Sypl2, Srp9, 4933416O17Rik, D17Ertd191e, Ggh, Lrrc26, Ly6f, Rell1, Tbc1d16, Kdf1, Mast2, Krt35, 5730492I20RIK, D630039A03Rik,
Cfap298, Tmem238, Rp1, Chst1, Sugp2, Ptafr, 2810455O05Rik, Mast4, Get1, Tac4, Kdm5c, Slc25a29, Tmem248, H13, Retreg3, Plpp6, BC020535, Usp43, Rnf11, Nbas, Foxc1, Srrm1, Cnot12, D130037M23Rik, 1700123O21Rik,
Hyal4, Nudt9, Arhgef40, Fjx1, D7Ertd1e, Heatr5b, Slc7a5, AU015777, Rhpn2, Sel1l3, Rnf43, Xbp1, A230101C19Rik, Krtap6-2, Tbc1d15, Pitpnm2os1, Trim8, Homer2, Cpd, Dock6, Gk5, Nfia, Or5p57, 4930480K02Rik, 1700073E17Rik, Dgcr2,
4930510E17Rik, Ankib1, Nr4a2, Pi4k2b, 9230106L01Rik, Tada2b, D4Ertd335e, Epha5, Fip1l1, Rcbtb1, Slc5a9, Slc41a2, Nr2c2ap, 4933433N18Rik, Sulf1, Arf4, 5430416G10Rik, C80165, Krtap11-1, Rassf3, Gmcl1, Pfdn5, Tas2r108, 4930519E07Rik, Lipo1,
Zbtb34, 2900046L07Rik, Txndc5, AU022320, A230006K03Rik, Abhd5, Gpr63, Maco1, Rexo2, Tmprss13, Irak1, 1810015A16Rik, Pax6, Cfap251, Agap1, Sh3bp4, Whrn, Cracr2b, Sidt2, Sort1, Nomo1, Srrm3os, Dusp7, Uck2, Lcn11,
4933408N05Rik, D15Ertd50e, Slc39a7, Large2, Mydgf, Zfp689, 5330411O13Rik, Atp13a1, A430088P11Rik, H2aj, C130013H08Rik, Zkscan5, Gnrhr, Qars1, Ap3m2, Csnk1a1, Sec61a1, Onecut3, Fam98a, Slc33a1, Selenoo, 8430418B16Rik, Terf2ip, Arfgef3, Stt3a,
Tc2n, D030063E12, 1700025H01Rik, Arcn1, Exoc8, Rnf20, Ucma, Krt2, C87490, Wfdc12, Flcn, 3110037C07Rik, Zfp395, Ficd, BC006965, Slc52a2, 4831407H17Rik, Scgb2b20, Krt36, LOC100502931, BC024139, Elavl2, P4hb, Cyp2b13, Slc25a28,
Fbln5, Ccdc39, Gmppb, Wwc1, Ppp1r37, Mansc1, Herpud1, Atg13, 1700003D09Rik, Tspan13, 5730407I07Rik, Gid4, B130019D13Rik, Emsy, C80279, Snx4, Eif4g1, Ercc6l2, Csrnp3, Osbpl6, BC051628, Bsdc1, Tmbim6, Pim3, Slco1a5,
Smarcd2, Uggt1, D8Ertd54e, Slc66a2, Gm9222, Wipi2, Ubqln1, Akr1c18, Brcc3, Nupr1, 4933433F19Rik, Wdfy2, Nipal2, Pax9, 9430012M22Rik, Pex26, Cdk5r2, Skic3, LOC100503057, D0Kist5, AU017455, Edem2, 2610035F20Rik, D730048M19Rik, Ppm1k,
Gbf1, Kdm4a, 4933430H06Rik, Tm9sf3, Sft2d2, Fzd3, Gpt2, Krtap6-7, 5430434N17Rik, 4933408J17Rik, Larp4, Ttll11, Slc39a9, Setd1b, Cog8, Ntaq1, Stk11, Zfhx3, Phactr4, Rnf103, Slc38a10, Otx1, Tor2a, Ktn1, 2900022M07Rik,
Hectd3, Art4, Cst5, Rpsa, A130006I12Rik, Tbc1d22b, Cfap20dc, Nfic, 4933409D19Rik, Strbp, C730034F03Rik, Trim24, 2810404I24Rik, 0610040A22Rik, 5430435K18Rik, Phyh, Nrbf2, Nrxn1, Sec14l4, Sec11c, Atp13a5, D12Ertd208e, Ccdc149, Tex15, Scgb1b2,
Uba5, Mipep, Lmo4, Hebp2, Csmd3, Yipf5, Gorasp1, Upf1, Slc17a5, AI132709, Smim22, Rab4a, Edem3, Ighmbp2, Dennd2b, Krtap3-2, Plekha7, 2900064K03Rik, Acaa1a, Evx1os, C76411, Dtnb, 6720475M21Rik, Cdc20b, Fgf22,
3222402N08Rik, 2900018E21Rik, Commd9, 4930573C08Rik, Arfgap3, Spi16, 4932435O22Rik, Vps54, Oxsm, A930036I15Rik, Rabl6, Chia1, Catsperd, Nav3, 4930402H05Rik, Nova2, Ogfod2, Acp3, Ar, Tmem250, Ube4b, Os9, Trmt2b, E230025N22Rik, Sox9,
Acot12, Sidt1, Atg5, Lcmt1, Golim4, H3c15, Ufm1, LOC100502917, A130010J15Rik, Amtn, 1110008E08Rik, Slc7a1, Or10ad1c, Mkx, Insyn1, 6330590E21Rik, Syn3, Stim2, A230038B01Rik, Sccpdh, Polr1a, Wnt7a, Fam221a, Srprb, 6330576A10Rik,
Ankrd10, Irx3, Rps6kb1, Krtap5-5, Bet1, H3c14, Eif3j1, Tmem214, Cd164l2, Atp8a2, Gdf5, Gm20556, Celsr1, Stard5, LOC100503673, 4632411P08Rik, Dnah2, Slc15a2, 4930511A02Rik, 1810019N24Rik, Zfp133-ps, Lyg2, Plin3, Socs2, 2300009A05Rik,
Ubxn4, Dhdds, Nmral1, 6330403N20Rik, Fam234b, Sfrp5, LOC100503538, Nrtn, Six1, Srp54b, Fam171a2, Atxn7, Abcf1, Tmem219, Tbc1d8b, Ppp1r15b, Ankrd24, Defa31, AW011738, Caap1, Lmx1b, Dmtf1, Lima1, Asxl2, 4930414F18Rik,
Map3k12, Pip, Eaf2, Tmem132e, Myo9b, Clptm1l, Vmn1r46, Acvr1, Mks1, Cacna1a, Or4c3, Srpra, 2700078F05Rik, Dcp1b, Il5, Ube2v2, Camk2a, Orc4, Dmrt3, AA511254, Cldn22, ABPA, Abhd11os, Sec63, D5Ertd422e,
Pnliprp1, Entpd3, Tox3, Tram1, Ncam1, Rnf170, C87114, C030046M01Rik, Pla2g12a, Slc35h1, Ddr1, 9030613N10Rik, Ccdc167, Ccdc166, Calcoco1, Prom2, Dennd11, Tfap2b, 4930563E18Rik, Preb, Otub2, Socs7, 4732490B19Rik, 8430419K02Rik, Dnajc14,
Ica1, Sorbs2, Ces1e, Map3k7cl, Atf6, Xiap, Lppos, Esrp1, Sfxn2, 4933416A02Rik, Wdr12, Grsf1, C80678, 1810013D15Rik, Six2, Ltn1, 4921519G19Rik, Mark2, Golgb1, Arhgap21, Lzic, Gm13262, D12Ertd125e, Tmed3, D9Ertd12e,
Agr2, Unc45bos, Rnf185, Tbx3, Snx19, Dexi, A930041D05Rik, Ergic2, Cts8, Unc13b, Rspo2, Vsig10l, Gm12359, Nfix, Pik3r1, Nat10, Bpifb3, Il25, Furin, Tbc1d4, Cdt1, Pigh, Eif4ebp2, Rabep2, Pik3ca,
Atp1a3, Tcim, Vmac, Wdtc1, Ssx2ip, Kif5c, Aqp6, Drc3, Kdelr1, Slc30a7, Tmeff2, Hs6st3, Cyp27a1, Snd1, Tfap4, 4931413K12Rik, Mthfd2l, Tpo, LOC100504549, 5430410E06Rik, Rab3d, Vps25, Tpd52, Kcnip2, D10Ertd43e,
Sel1l, Lsm14b, 3200001D21Rik, Trip11, Gatb, 1700102J08Rik, Crb3, Ergic1, Dnajc1, AW050198, Kmt2c, Cdk16, Gal3st2, A730020M07Rik, Srp68, 5430402E10Rik, Aldh18a1, Smr3a, Hp, Hdlbp, Fbxo3, C030044M21Rik, Dnajc3, D730045B01Rik, 5033405D04Rik,
Pabpc5, Mucl2, Sec16a, LOC100302688, Six4, Lratd2, Hexb, A630023A22Rik, 9130414P19Rik, Tacr2, Dus4l, Gm15417, Foxc2, Mtmr10, 1110059G02Rik, Pcmtd1, Hid1, Nkx1-2, Golga1, Sval2, Golph3, Tmem125, Abcf3, LOC100504626, Zfp282,
Zfp787, Crisp1, Galnt3, Gigyf2, Fzd6, Bpifa2, Auts2, Taar1, Rab8a, Thap2, F5, AU022240, Tyms, Paip2b, 4933406B15Rik, Myo1e, Wfdc18, Ankrd27, Cacfd1, Surf4, Irx5, Ascl2
